Organism: Mus musculus (genes given as human orthologs)
Source: Harmonizome dataset MPO Gene-Phenotype Associations
Set type: phenotype
Association: gene-phenotype associations from phenotyping studies of knockout mice
Measurement: association by various assays depending on phenotype

Genes (10):
SLC4A7, SLC26A5, ATP8B1, FBXO2, GFI1, CLRN1, GATA3, THRB, TUB, POU4F3

Gene set: degeneration of organ of corti supporting cells
degeneration or loss of the highly differentiated epithelial cells with distinctive morphological features that surround all hair cells in the organ of Corti (Mammalian Phenotype Ontology, MP_0004465)
Link: http://www.informatics.jax.org/searches/Phat.cgi?id=MP:0004465
